Organism: Homo sapiens
Source: miEAA, miRPathDB Reactome mature

microRNAs (5):
- hsa-miR-8080
- hsa-miR-208a-3p
- hsa-miR-6816-3p
- hsa-miR-208b-3p
- hsa-miR-1287-5p

microRNA set: Adrenalinenoradrenaline inhibits insulin secretion
